# REACTOME_ATTACHMENT_OF_BACTERIA_TO_EPITHELIAL_CELLS

Organism: Homo sapiens
Source: MSigDB 2026.2.Hs, Reactome pathways

Attachment of bacteria to epithelial cells

Members (23):
- LAMA1 (laminin subunit alpha 1)
- LAMA3 (laminin subunit alpha 3)
- COL4A2 (collagen type IV alpha 2 chain)
- LAMA5 (laminin subunit alpha 5)
- COL4A1 (collagen type IV alpha 1 chain)
- LAMA2 (laminin subunit alpha 2)
- LAMB3 (laminin subunit beta 3)
- LAMA4 (laminin subunit alpha 4)
- COL4A4 (collagen type IV alpha 4 chain)
- LAMC2 (laminin subunit gamma 2)
- LAMC1 (laminin subunit gamma 1)
- LAMC3 (laminin subunit gamma 3)
- COL4A3 (collagen type IV alpha 3 chain)
- COL5A3 (collagen type V alpha 3 chain)
- LAMB2 (laminin subunit beta 2)
- EPCAM (epithelial cell adhesion molecule)
- LAMB1 (laminin subunit beta 1)
- COL5A1 (collagen type V alpha 1 chain)
- COL5A2 (collagen type V alpha 2 chain)
- FN1 (fibronectin 1)
- COL4A6 (collagen type IV alpha 6 chain)
- COL4A5 (collagen type IV alpha 5 chain)
- UPK1A (uroplakin 1A)

Exact source: R-HSA-9638630
